Organism: Homo sapiens
Source: Enrichr library Orphanet Augmented 2021
Set type: genes associated with a disease
Resource: http://www.orphadata.org/

Genes (101):
NAA15, CNOT1, CASP8AP2, CEP128, ZNF451, TAF2, MDN1, TASOR2, INTS2, KLHL11, POLA1, MCM8, USP24, FIRRM, ZRANB3, ATR, GSTCD, NUP160, BIRC6, ASCC3, ALMS1, QSER1, SACS, PDS5A, ICE1,
ZNF678, NUP205, BTAF1, MTBP, PARG, HAUS6, ANAPC1, HEATR1, ATAD5, RTTN, USP45, SMARCAD1, UTP20, NCBP1, GTF3C3, NUP153, AHCTF1, ZNF805, RNGTT, ZZZ3, SHPRH, TEX10, DCAF17, MIB1, PARGP1,
SPICE1, TRMT11, RANBP2, TOPBP1, RFX7, RBL1, NAA25, MPHOSPH9, USP37, MMS22L, INVS, NUP98, ERCC6L2, ZNF280C, EDRF1, WDR75, DHX15, RBM15, RBM12B, MTR, KIAA0586, U2SURP, ZGRF1, KNTC1, ZNF644,
PRKDC, CEP152, UBR1, CEP192, DNA2, UBR5, FANCM, WRN, CEP295, XPO4, DIS3, WDR36, RIF1, POFUT3, XPO1, ICE2, TTC21B, AFG2A, PIK3R4, MSH6, NUP133, NUP155, AQR, ZNF484, CEP97,
ZNF460

Gene set: Microcephalic cortical malformations-short stature due to RTTN deficiency ORPHA:468631
